Disorder of skeletal muscle
Homo sapiens, DisGeNET, all sources

UMLS: C1533847
Class: Disease or Syndrome

Score 0.1 to 0.3 (11):
TAFAZZIN, DES, HADHA, HADHB, MT-TE, SDHA, SDHB, SDHD, SFTPC, DNAJB5, SDHAF1

Score below 0.1, mostly text-mined (18):
DMD, CRYAB, LMNA, MYH7, TTN, APOE, BGLAP, CEACAM1, DMPK, EMD, GYG1, LAMP2, MYBPC1, PYGM, RYR1, TK2, TPM1, LPIN1
